Organism: Macaca mulatta
Source: Gene Ontology annotations
Aspect: biological process
Evidence codes: IBA biological aspect of ancestor; IEA electronic annotation

Genes annotated directly (6):
- BEND3 (BEN domain containing 3): involved in, IBA; IEA
- RRP8 (ribosomal RNA processing 8): involved in, IBA; IEA
- SIRT1 (sirtuin 1): involved in, IEA
- SIRT2 (sirtuin 2): involved in, IBA
- SMARCA5 (SWI/SNF related, matrix associated, actin dependent regulator of chromatin, subfamily a, member 5): involved in, IEA
- SUV39H1 (SUV39H1 histone lysine methyltransferase): involved in, IEA

GO term: rDNA heterochromatin formation
The formation of heterochromatin at ribosomal DNA, characterized by the modified histone H3K9me3.
Identifier: GO:0000183
Synonyms: rDNA heterochromatin assembly
Parent terms: is a facultative heterochromatin formation; part of nucleolar chromatin organization
